Organism: Gallus gallus
Source: Gene Ontology annotations
Aspect: cellular component
Evidence codes: IBA biological aspect of ancestor; IEA electronic annotation

Genes annotated directly (1):
- TAF1C (TATA-box binding protein associated factor, RNA polymerase I subunit C): is active in, IBA | located in, IEA

Genes annotated directly: located in, IEA (83):
COIL, NHEJ1, THYN1, LEO1, IP6K1, TOP1, DKC1, CNTNAP5, NOP56, UTP4, NOP58, USP44, ZNF385B, NFKBIE, FOXA1, PAF1, STOX1, FOXJ2, RPL21, TAX1BP3, BNC2, NOLC1, PLRG1, NR4A1, FKBP6,
POLR1B, YY2, GTF3C3, POLR1A, POLR1C, PPARA, INO80C, HEATR1, SESN1, RGS22, TAF4B, URB1, UBTF, KDM4A, WDR33, DCAF1, ORC6, IP6K2, RNMT, EEF1D, SMARCB1, BTBD10, EN2, STAG2, TIAM2,
GLTSCR2, TRAF4, DEPDC1, NUAK1, ATF6B, POLR1E, CEMIP, A0A8V0YVC0, CDK7, SMARCA4, EXOSC8, KMT5B, CHCHD1, TTF1, NFIB, CAMK4, POLR2F, DEAF1, NONO, PARP1, CDCA7L, PAK6, SMARCA5, BCL9L, PSPC1,
RAE1, TWISTNB, AKNA, CASP6, SMUG1, AFF4, UTP15, WDR43

GO term: fibrillar center
A structure found most metazoan nucleoli, but not usually found in lower eukaryotes; surrounded by the dense fibrillar component; the zone of transcription from multiple copies of the pre-rRNA genes is in the border region between these two structures.
Identifier: GO:0001650
Synonyms: fibrillar centre
Parent terms: is a cellular anatomical structure; part of nucleolus
